# Pelp1 (proline, glutamic acid and leucine rich protein 1)

Organism: Mus musculus
Source: TFLink, small- and large-scale evidence

Targets (5):
- Nfkb1 (nuclear factor of kappa light polypeptide gene enhancer in B cells 1, p105)
- Nr3c1 (nuclear receptor subfamily 3, group C, member 1)
- Jun (Jun proto-oncogene, AP-1 transcription factor subunit)
- Srf (serum response factor)
- Nr4a1 (nuclear receptor subfamily 4, group A, member 1)
